Organism: Homo sapiens
Source: miEAA, miRTarBase mature

microRNAs (9):
hsa-let-7b-5p hsa-miR-147a hsa-miR-223-5p hsa-miR-30a-5p hsa-miR-496 hsa-miR-5010-3p hsa-miR-574-5p hsa-miR-6818-5p hsa-miR-6867-5p

microRNA set: PPID
